Organism: Homo sapiens
Source: Harmonizome dataset TargetScan Predicted Nonconserved microRNA Targets
Set type: microRNA
Association: target gene-microRNA associations predicted using nonconserved miRNA seed sequences
Measurement: association by computational motif search

Genes (18):
- TASP1 (taspase 1)
- SEMA6B (semaphorin 6B)
- CCNL2 (cyclin L2)
- NRG3 (neuregulin 3)
- CISD2 (CDGSH iron sulfur domain 2)
- NYNRIN (NYN domain and retroviral integrase containing)
- SF1 (splicing factor 1)
- SOST (sclerostin)
- GPSM2 (G protein signaling modulator 2)
- TMEM170B (transmembrane protein 170B)
- GRN (granulin precursor)
- MAFB (MAF bZIP transcription factor B)
- SPHK2 (sphingosine kinase 2)
- SEMA4D (semaphorin 4D)
- IGFBP4 (insulin like growth factor binding protein 4)
- PRICKLE4 (prickle planar cell polarity protein 4)
- ATP6V0D1 (ATPase H+ transporting V0 subunit d1)
- MIDEAS (mitotic deacetylase associated SANT domain protein)

Set: hsa-miR-3939
Link: http://www.targetscan.org/cgi-bin/targetscan/vert_70/targetscan.cgi?mirg=hsa-miR-3939
